Organism: Homo sapiens
Source: Harmonizome dataset GeneRIF Biological Term Annotations
Set type: biological term
Association: gene-biological term associations from literature-supported statements describing functions of genes
Measurement: association by literature curation

Genes (7):
CHRM3, CHRNA7, CHRM1, RGS3, CACNA1E, TLR3, CHRM2

Gene list: m2r
